Organism: Xenopus tropicalis
Source: Gene Ontology annotations
Aspect: molecular function
Evidence codes: IBA biological aspect of ancestor; IEA electronic annotation

Genes annotated directly (4):
- ptger1: enables, IBA
- ptger2: enables, IBA
- ptger3: enables, IEA; IBA
- ptger4: enables, IEA; IBA

GO term: prostaglandin E receptor activity
Combining with prostaglandin E (PGE(2)) to initiate a change in cell activity.
Identifier: GO:0004957
Synonyms: PGE(2) receptor activity
Parent terms: is a prostaglandin receptor activity
